Organism: Homo sapiens
Source: KEA3, HIPPIE library
Content: binding partners from HIPPIE

Interacting proteins (9):
CDC25B, TRIM25, SINHCAF, COPS5, FZR1, KBTBD7, PRKAA1, WEE1, CDC25C

Kinase: BRSK2 (BR serine/threonine kinase 2)
